Organism: Homo sapiens
Source: Alliance of Genome Resources disease annotations
Evidence codes: IAGP association of genotype and phenotype

Associated genes (1):
- KLHL15 (kelch like family member 15): implicated, IAGP

Disease: non-syndromic X-linked intellectual disability 103
A non-syndromic X-linked intellectual disability characterized by intellectual disability and facial feature anomalies that has material basis in hemizygous mutation in the KLHL15 gene on chromosome Xp22.11.
Identifier: DOID:0112020
Synonyms: INTELLECTUAL DISABILITY, X-LINKED 103; KLHL15-RELATED CONDITION; MRX103; XLID103; X-linked intellectual developmental disorder 103; X-linked mental retardation 103
Parent terms: is a non-syndromic X-linked intellectual disability; is a X-linked recessive disease
